Organism: Saccharomyces cerevisiae S288C
Source: Alliance of Genome Resources disease annotations
Evidence codes: IEA electronic annotation; ISS sequence or structural similarity

Associated genes (1):
- TUB2 (beta-tubulin): implicated, ISS based on TUBB1 (Hsa) PMID:25860149 | implicated via orthology, IEA based on TUBB1 (Hsa)

Disease: autosomal dominant isolated macrothrombocytopenia 1
A thrombocytopenia that is characterized by macrothrombocytopenia with normal platelet aggregation and has material basis in autosomal dominant inheritance of mutation in the tubulin beta-1 (TUBB1) gene on chromosome 20q13.3.
Identifier: DOID:0090102
Synonyms: autosomal dominant macrothrombocytopenia TUBB1-related; MACTHC1; TUBB1-RELATED CONDITION
Parent terms: is a autosomal dominant disease; is a Isolated Macrothrombocytopenia
